Organism: Mus musculus
Source: Gene Ontology annotations
Aspect: biological process
Evidence codes: IBA biological aspect of ancestor; ISO sequence orthology; ISS sequence or structural similarity

Genes annotated directly (3):
- H2-DMa (histocompatibility 2, class II, locus DMa): involved in, ISS; IBA; ISO
- H2-DMb1 (histocompatibility 2, class II, locus Mb1): involved in, ISS; IBA; ISO
- H2-DMb2 (histocompatibility 2, class II, locus Mb2): involved in, ISO

Genes annotated directly: involved in, IBA (7):
H2-Eb1 B2m H2-Ea H2-Oa H2-Aa H2-Ob H2-Ab1

GO term: peptide antigen assembly with MHC class II protein complex
The binding of a peptide to the antigen binding groove of an MHC class II protein complex.
Identifier: GO:0002503
Parent terms: is a peptide antigen assembly with MHC protein complex; part of MHC class II protein complex assembly; part of antigen processing and presentation of peptide antigen via MHC class II
